Organism: Homo sapiens
Source: MSigDB 2026.2.Hs, Human Phenotype Ontology

Members (18):
ABCD1, TMEM216, ARL3, CLCN3, AHI1, SACS, INPP5E, CST3, TMEM67, LAMA1, CYP27A1, KIAA0586, CDK4, FLI1, LMNB1, CSPP1, CEP290, NPHP1

Gene list: HP_ABNORMAL_BRAINSTEM_WHITE_MATTER_MORPHOLOGY
Abnormal brainstem white matter morphology. An anomaly of the white matter of brainstem. [https://orcid.org/0000-0002-0736-9199]
Exact source: HP:0012501
